Compound: Potassium clavulanate
Species: Homo sapiens
Database: DSigDB
Evidence: text mining of abstracts

Genes named with it (3):
- CYLD (CYLD lysine 63 deubiquitinase): PMID 22170910, 20577973, 23518216, 20150317, 19889896, 21553476
- KSR1 (kinase suppressor of ras 1): PMID 24060876, 22076775, 22076775, 22013912, 23252553, 22908166
- SUMF2 (sulfatase modifying factor 2): PMID 20150317, 24934873, 21742679, 20200037, 24114414, 22926370
